Organism: Homo sapiens
Source: Gene Ontology annotations
Aspect: cellular component
Evidence codes: IEA electronic annotation; ISS sequence or structural similarity

Genes annotated directly (5):
- CFAP126 (cilia and flagella associated protein 126): is active in, ISS
- CFAP144 (cilia and flagella associated protein 144): is active in, ISS
- CFAP20 (cilia and flagella associated protein 20): is active in, IEA
- PACRG (parkin coregulated): is active in, IEA
- SPMIP10 (sperm microtubule inner protein 10): is active in, IEA

Genes annotated directly: is active in, ISS; IEA (8):
- CFAP276 (cilia and flagella associated protein 276)
- TEKTL1 (tektin like 1)
- CFAP90 (cilia and flagella associated protein 90)
- CFAP77 (cilia and flagella associated protein 77)
- ENKUR (enkurin, TRPC channel interacting protein)
- CFAP45 (cilia and flagella associated protein 45)
- CFAP210 (cilia and flagella associated protein 210)
- CFAP52 (cilia and flagella associated protein 52)

GO term: axonemal B tubule inner sheath
A structural network of microtubule inner proteins (MIPs) located inside the lumen of the B tubule of the axonemal microtubule doublet that helps stabilize the B tubule.
Identifier: GO:0160112
Parent terms: is a cellular anatomical structure; part of A axonemal microtubule; part of axonemal microtubule doublet inner sheath
